# telomeric G-quadruplex DNA binding

Organism: Bos taurus
Source: Gene Ontology annotations
Aspect: molecular function
Evidence codes: IEA electronic annotation

Binding to telomeric G-quadruplex DNA structures, in which groups of four guanines adopt a flat, cyclic Hoogsteen hydrogen-bonding arrangement known as a guanine tetrad. The stacking of guanine tetrads results in G-quadruplex DNA structures in telomeres.

Genes annotated directly (2):
- BLM (BLM RecQ like helicase): enables, IEA
- WRN (WRN RecQ like helicase): enables, IEA

Identifier: GO:0061849
Parent terms: is a telomeric repeat DNA binding; is a G-quadruplex DNA binding
